fatty acid derivative biosynthetic process
Homo sapiens, Harmonizome dataset GO Biological Process Annotations 2015

The chemical reactions and pathways resulting in the formation of fatty acid derivative. (Gene Ontology, GO_1901570)

Link: http://amigo.geneontology.org/amigo/term/GO:1901570
Set type: biological process

Genes (37):
- ALOX12 (arachidonate 12-lipoxygenase, 12S type)
- ALOX15 (arachidonate 15-lipoxygenase)
- ALOX5 (arachidonate 5-lipoxygenase)
- ALOX5AP (arachidonate 5-lipoxygenase activating protein)
- AOPEP (aminopeptidase O (putative))
- CD74 (CD74 molecule)
- EDN1 (endothelin 1)
- EDN2 (endothelin 2)
- FADS1 (fatty acid desaturase 1)
- FCER1A (Fc epsilon receptor Ia)
- GGT1 (gamma-glutamyltransferase 1)
- GGT5 (gamma-glutamyltransferase 5)
- GGT6 (gamma-glutamyltransferase 6)
- GGT7 (gamma-glutamyltransferase 7)
- GGTLC1 (gamma-glutamyltransferase light chain 1)
- GGTLC2 (gamma-glutamyltransferase light chain 2)
- LTA4H (leukotriene A4 hydrolase)
- LTC4S (leukotriene C4 synthase)
- MGST2 (microsomal glutathione S-transferase 2)
- MIF (macrophage migration inhibitory factor)
- PLA2G1B (phospholipase A2 group IB)
- PLA2G4A (phospholipase A2 group IVA)
- PLA2G4F (phospholipase A2 group IVF)
- PLA2G5 (phospholipase A2 group V)
- PNPLA8 (patatin like domain 8, phospholipase A2)
- PRG3 (proteoglycan 3, pro eosinophil major basic protein 2)
- PRXL2B (peroxiredoxin like 2B)
- PTGDS (prostaglandin D2 synthase)
- PTGES (prostaglandin E synthase)
- PTGES2 (prostaglandin E synthase 2)
- PTGES3 (prostaglandin E synthase 3)
- PTGIS (prostaglandin I2 synthase)
- PTGS1 (prostaglandin-endoperoxide synthase 1)
- PTGS2 (prostaglandin-endoperoxide synthase 2)
- RNPEP (arginyl aminopeptidase)
- RNPEPL1 (arginyl aminopeptidase like 1)
- SYK (spleen associated tyrosine kinase)
